Organism: Homo sapiens
Source: Probes & Drugs

Targets (10):
- KCNA1 (potassium voltage-gated channel subfamily A member 1): blocker; biochemical pActivity 5.1
- KCNA2 (potassium voltage-gated channel subfamily A member 2): blocker; biochemical pActivity 4.5
- KCNA5 (potassium voltage-gated channel subfamily A member 5): blocker; biochemical pActivity 4.6
- KCNA7 (potassium voltage-gated channel subfamily A member 7): blocker; biochemical pActivity 4.7
- KCNC1 (potassium voltage-gated channel subfamily C member 1): blocker; biochemical pActivity 4.3
- MAPT (microtubule associated protein tau): biochemical pActivity 4.75
- RORC (RAR related orphan receptor C): biochemical pActivity 4.7
- TRPV1 (transient receptor potential cation channel subfamily V member 1): biochemical pActivity 8.02
- TRPV2 (transient receptor potential cation channel subfamily V member 2): biochemical pActivity 8.02
- TRPV4 (transient receptor potential cation channel subfamily V member 4): biochemical pActivity 8.02

Compound: RESINIFERATOXIN
